Organism: Homo sapiens
Source: Gene Ontology annotations
Aspect: biological process
Evidence codes: IEA electronic annotation; ISS sequence or structural similarity

Genes annotated directly (2):
- CAMK2B (calcium/calmodulin dependent protein kinase II beta): involved in, ISS
- NRXN1 (neurexin 1): involved in, ISS

Genes annotated directly: involved in, ISS; IEA (6):
- ANAPC2 (anaphase promoting complex subunit 2)
- CDC20 (cell division cycle 20)
- DAB2IP (DAB2 interacting protein)
- NEURL1 (neuralized E3 ubiquitin protein ligase 1)
- NEUROD2 (neuronal differentiation 2)
- RELN (reelin)

GO term: positive regulation of synapse maturation
Any process that increases the extent of synapse maturation, the process that organizes a synapse so that it attains its fully functional state.
Identifier: GO:0090129
Parent terms: is a positive regulation of developmental process; is a positive regulation of cellular component organization; is a regulation of synapse maturation
Regulates: positively regulates synapse maturation
